Organism: Homo sapiens
Source: CellMarker 2.0
Tissue: Peripheral blood
Condition: normal

Marker genes (7):
- CD8A (CD8 subunit alpha): experiment (PMID 35172892)
- PRF1 (perforin 1): experiment (PMID 35172892)
- PRDM1 (PR/SET domain 1): experiment (PMID 35172892)
- CD3D (CD3 delta subunit of T-cell receptor complex): experiment (PMID 35172892)
- GNLY (granulysin): experiment (PMID 35172892)
- CD3E (CD3 epsilon subunit of T-cell receptor complex): experiment (PMID 35172892)
- GZMB (granzyme B): experiment (PMID 35172892)

Cell type: Effector CD8+ T cell, Peripheral blood
Cell Ontology: CL:0001050
Papers: Integrating single-cell sequencing data with GWAS summary statistics reveals CD16+monocytes and memory CD8+T cells involved in severe COVID-19. Genome medicine 2022 (PMID 35172892)
